# positive regulation of androgen secretion

Organism: Rattus norvegicus
Source: Gene Ontology annotations
Aspect: biological process
Evidence codes: ISO sequence orthology

Any process that activates or increases the frequency, rate or extent of androgen secretion.

Genes annotated directly (1):
- Nkx3-1 (NK3 homeobox 1): involved in, ISO

Identifier: GO:2000836
Parent terms: is a positive regulation of steroid hormone secretion; is a regulation of androgen secretion
Regulates: positively regulates androgen secretion
